Organism: Homo sapiens
Source: miEAA, miRBase Pubmed precursor

microRNAs (163):
hsa-mir-4448, hsa-mir-4492, hsa-mir-4447, hsa-mir-4424, hsa-mir-4508, hsa-mir-4429, hsa-mir-4527, hsa-mir-4446, hsa-mir-4490, hsa-mir-4539, hsa-mir-4472-2, hsa-mir-378d-2, hsa-mir-4441, hsa-mir-4497, hsa-mir-4474, hsa-mir-4470, hsa-mir-4480, hsa-mir-4496, hsa-mir-4478, hsa-mir-378d-1, hsa-mir-4505, hsa-mir-4538, hsa-mir-548ac, hsa-mir-4436a, hsa-mir-151b,
hsa-mir-4458, hsa-mir-4482, hsa-mir-548ak, hsa-mir-4431, hsa-mir-4445, hsa-mir-4503, hsa-mir-548ae-2, hsa-mir-4509-1, hsa-mir-4435-1, hsa-mir-4460, hsa-mir-4423, hsa-mir-4476, hsa-mir-4428, hsa-mir-4519, hsa-mir-1269b, hsa-mir-4418, hsa-mir-4495, hsa-mir-4420, hsa-mir-4462, hsa-mir-4444-2, hsa-mir-4471, hsa-mir-4484, hsa-mir-548ai, hsa-mir-4528, hsa-mir-4506,
hsa-mir-4451, hsa-mir-1268b, hsa-mir-548ab, hsa-mir-548ag-2, hsa-mir-378f, hsa-mir-4507, hsa-mir-4515, hsa-mir-4489, hsa-mir-3689d-1, hsa-mir-2392, hsa-mir-548ae-1, hsa-mir-4421, hsa-mir-548aj-2, hsa-mir-378g, hsa-mir-4526, hsa-mir-4504, hsa-mir-4491, hsa-mir-4477a, hsa-mir-4502, hsa-mir-4533, hsa-mir-3689c, hsa-mir-548an, hsa-mir-548ad, hsa-mir-4485, hsa-mir-4439,
hsa-mir-1587, hsa-mir-4517, hsa-mir-4493, hsa-mir-4521, hsa-mir-4449, hsa-mir-4486, hsa-mir-4433a, hsa-mir-4511, hsa-mir-4512, hsa-mir-4456, hsa-mir-4518, hsa-mir-4516, hsa-mir-4522, hsa-mir-4501, hsa-mir-4530, hsa-mir-4536-1, hsa-mir-548am, hsa-mir-4487, hsa-mir-4427, hsa-mir-4531, hsa-mir-4529, hsa-mir-4442, hsa-mir-4444-1, hsa-mir-4498, hsa-mir-4510,
hsa-mir-3689e, hsa-mir-4477b, hsa-mir-4440, hsa-mir-4425, hsa-mir-548al, hsa-mir-4463, hsa-mir-3689d-2, hsa-mir-4500, hsa-mir-378h, hsa-mir-4483, hsa-mir-4455, hsa-mir-4534, hsa-mir-4525, hsa-mir-4473, hsa-mir-4513, hsa-mir-4468, hsa-mir-3689f, hsa-mir-4464, hsa-mir-4509-2, hsa-mir-548ag-1, hsa-mir-4499, hsa-mir-4488, hsa-mir-548aj-1, hsa-mir-4514, hsa-mir-4481,
hsa-mir-4435-2, hsa-mir-4524a, hsa-mir-4494, hsa-mir-4450, hsa-mir-548o-2, hsa-mir-4434, hsa-mir-378e, hsa-mir-4453, hsa-mir-3155b, hsa-mir-4432, hsa-mir-550a-3, hsa-mir-4422, hsa-mir-4469, hsa-mir-4437, hsa-mir-4438, hsa-mir-4466, hsa-mir-4452, hsa-mir-4454, hsa-mir-4430, hsa-mir-4509-3, hsa-mir-4475, hsa-mir-4457, hsa-mir-3135b, hsa-mir-4443, hsa-mir-4523,
hsa-mir-4479, hsa-mir-4520-1, hsa-mir-4537, hsa-mir-378i, hsa-mir-4472-1, hsa-mir-4465, hsa-mir-4426, hsa-mir-4467, hsa-mir-548h-5, hsa-mir-548x-2, hsa-mir-4540, hsa-mir-4535, hsa-mir-548ah

microRNA set: 20733160
